# Central carbon metabolism in cancer

Organism: Mus musculus
Source: miEAA, KEGG mature

microRNAs (180):
mmu-let-7b-5p, mmu-let-7c-5p, mmu-miR-101a-3p, mmu-miR-101b-3p, mmu-miR-103-3p, mmu-miR-106a-5p, mmu-miR-107-3p, mmu-miR-10a-5p, mmu-miR-10b-5p, mmu-miR-1188-5p, mmu-miR-1192, mmu-miR-1195, mmu-miR-1198-5p, mmu-miR-1199-5p, mmu-miR-122-5p, mmu-miR-124-3p, mmu-miR-126a-3p, mmu-miR-126a-5p, mmu-miR-128-3p, mmu-miR-129-1-3p, mmu-miR-129-2-3p, mmu-miR-129-5p, mmu-miR-136-5p, mmu-miR-138-5p, mmu-miR-139-5p,
mmu-miR-143-3p, mmu-miR-144-3p, mmu-miR-145a-5p, mmu-miR-148a-3p, mmu-miR-149-5p, mmu-miR-150-5p, mmu-miR-152-3p, mmu-miR-155-5p, mmu-miR-15a-5p, mmu-miR-17-3p, mmu-miR-17-5p, mmu-miR-181a-5p, mmu-miR-181b-5p, mmu-miR-182-5p, mmu-miR-188-5p, mmu-miR-1896, mmu-miR-1898, mmu-miR-18a-5p, mmu-miR-193b-3p, mmu-miR-1969, mmu-miR-199a-3p, mmu-miR-199a-5p, mmu-miR-19a-3p, mmu-miR-19b-3p, mmu-miR-1b-5p,
mmu-miR-205-5p, mmu-miR-208a-5p, mmu-miR-20a-5p, mmu-miR-20b-5p, mmu-miR-210-3p, mmu-miR-214-3p, mmu-miR-216a-5p, mmu-miR-217-5p, mmu-miR-218-5p, mmu-miR-219a-5p, mmu-miR-21a-5p, mmu-miR-221-3p, mmu-miR-222-3p, mmu-miR-223-3p, mmu-miR-23a-5p, mmu-miR-24-3p, mmu-miR-26a-5p, mmu-miR-26b-5p, mmu-miR-27a-3p, mmu-miR-27b-3p, mmu-miR-28a-5p, mmu-miR-297a-5p, mmu-miR-297b-3p, mmu-miR-298-5p, mmu-miR-29a-3p,
mmu-miR-29b-1-5p, mmu-miR-29b-3p, mmu-miR-29c-3p, mmu-miR-301a-3p, mmu-miR-301b-3p, mmu-miR-3064-5p, mmu-miR-3085-3p, mmu-miR-3088-3p, mmu-miR-3089-5p, mmu-miR-3095-5p, mmu-miR-3099-3p, mmu-miR-30a-5p, mmu-miR-30c-5p, mmu-miR-30e-5p, mmu-miR-31-5p, mmu-miR-3110-5p, mmu-miR-324-3p, mmu-miR-329-3p, mmu-miR-335-3p, mmu-miR-335-5p, mmu-miR-338-3p, mmu-miR-339-5p, mmu-miR-340-5p, mmu-miR-342-5p, mmu-miR-344d-3p,
mmu-miR-344e-3p, mmu-miR-344f-3p, mmu-miR-3473a, mmu-miR-34b-3p, mmu-miR-34b-5p, mmu-miR-362-3p, mmu-miR-362-5p, mmu-miR-365-3p, mmu-miR-369-3p, mmu-miR-370-3p, mmu-miR-374b-5p, mmu-miR-375-3p, mmu-miR-378a-3p, mmu-miR-381-3p, mmu-miR-384-3p, mmu-miR-410-3p, mmu-miR-425-5p, mmu-miR-433-3p, mmu-miR-449a-3p, mmu-miR-449a-5p, mmu-miR-451a, mmu-miR-466a-3p, mmu-miR-466b-3p, mmu-miR-466c-3p, mmu-miR-466d-3p,
mmu-miR-466e-3p, mmu-miR-466f-3p, mmu-miR-466f-5p, mmu-miR-466h-5p, mmu-miR-466i-3p, mmu-miR-466j, mmu-miR-466l-3p, mmu-miR-466m-3p, mmu-miR-466m-5p, mmu-miR-466n-3p, mmu-miR-466o-3p, mmu-miR-466p-3p, mmu-miR-466q, mmu-miR-467f, mmu-miR-467g, mmu-miR-486a-5p, mmu-miR-494-3p, mmu-miR-495-3p, mmu-miR-499-5p, mmu-miR-5101, mmu-miR-5125, mmu-miR-5135, mmu-miR-539-3p, mmu-miR-539-5p, mmu-miR-546,
mmu-miR-568, mmu-miR-666-3p, mmu-miR-669a-3-3p, mmu-miR-669a-3p, mmu-miR-669b-5p, mmu-miR-669c-3p, mmu-miR-669f-3p, mmu-miR-669m-3p, mmu-miR-669m-5p, mmu-miR-669o-3p, mmu-miR-681, mmu-miR-687, mmu-miR-690, mmu-miR-6902-3p, mmu-miR-694, mmu-miR-696, mmu-miR-7008-3p, mmu-miR-7026-3p, mmu-miR-703, mmu-miR-706, mmu-miR-709, mmu-miR-758-3p, mmu-miR-7b-5p, mmu-miR-873a-5p, mmu-miR-874-3p,
mmu-miR-875-3p, mmu-miR-876-5p, mmu-miR-878-5p, mmu-miR-9-5p, mmu-miR-99b-5p
